Gene set: LINC00903
Species: Homo sapiens
Database: Enrichr library lncHUB lncRNA Co-Expression
Set type: genes whose expression correlates most with the named gene across public RNA-seq samples
Resource: https://amp.pharm.mssm.edu/lnchub/

Genes (100):
- BST2 (bone marrow stromal cell antigen 2)
- C20orf144 (chromosome 20 open reading frame 144)
- CBLL2 (Cbl proto-oncogene like 2)
- CCDC134 (coiled-coil domain containing 134)
- CCDC167 (coiled-coil domain containing 167)
- CSKMT (citrate synthase lysine methyltransferase)
- DMXL1 (Dmx like 1)
- ELK4 (ETS transcription factor ELK4)
- EPHA6 (EPH receptor A6)
- ERICH2 (glutamate rich 2)
- ETDA (embryonic testis differentiation homolog A)
- ETDB (embryonic testis differentiation homolog B)
- FAM170A (family with sequence similarity 170 member A)
- GALP (galanin like peptide)
- GDF5 (growth differentiation factor 5)
- GDF5-AS1 (GDF5 antisense RNA 1)
- H4C16 (H4 histone 16)
- HECTD4 (HECT domain E3 ubiquitin protein ligase 4)
- HSFX3 (heat shock transcription factor family, X-linked member 3)
- HSFX4 (heat shock transcription factor family, X-linked member 4)
- KCNK18 (potassium two pore domain channel subfamily K member 18)
- KIAA1210 (KIAA1210)
- KRTAP20-3 (keratin associated protein 20-3)
- LRRC73 (leucine rich repeat containing 73)
- LRRC9 (leucine rich repeat containing 9)
- MINDY4B (MINDY family member 4B)
- NLRP13 (NLR family pyrin domain containing 13)
- OPHN1 (oligophrenin 1)
- OR14C36 (olfactory receptor family 14 subfamily C member 36)
- OR1C1 (olfactory receptor family 1 subfamily C member 1)
- OR1L4 (olfactory receptor family 1 subfamily L member 4)
- OR1L6 (olfactory receptor family 1 subfamily L member 6)
- OR2AK2 (olfactory receptor family 2 subfamily AK member 2)
- OR2L5 (olfactory receptor family 2 subfamily L member 5)
- OR2L8 (olfactory receptor family 2 subfamily L member 8)
- OR2T4 (olfactory receptor family 2 subfamily T member 4)
- OR4F3 (olfactory receptor family 4 subfamily F member 3)
- OR4K5 (olfactory receptor family 4 subfamily K member 5)
- OR4M2 (olfactory receptor family 4 subfamily M member 2)
- OR51A2 (olfactory receptor family 51 subfamily A member 2)
- OR51A4 (olfactory receptor family 51 subfamily A member 4)
- OR51A7 (olfactory receptor family 51 subfamily A member 7)
- OR51B6 (olfactory receptor family 51 subfamily B member 6)
- OR51C1 (olfactory receptor family 51 subfamily C member 1)
- OR51F1 (olfactory receptor family 51 subfamily F member 1)
- OR51F2 (olfactory receptor family 51 subfamily F member 2)
- OR51G1 (olfactory receptor family 51 subfamily G member 1)
- OR51G2 (olfactory receptor family 51 subfamily G member 2)
- OR51I2 (olfactory receptor family 51 subfamily I member 2)
- OR51L1 (olfactory receptor family 51 subfamily L member 1)
- OR51M1 (olfactory receptor family 51 subfamily M member 1)
- OR51S1 (olfactory receptor family 51 subfamily S member 1)
- OR51T1 (olfactory receptor family 51 subfamily T member 1)
- OR52H1 (olfactory receptor family 52 subfamily H member 1)
- OR52R1 (olfactory receptor family 52 subfamily R member 1)
- OR56A4 (olfactory receptor family 56 subfamily A member 4)
- OR7A17 (olfactory receptor family 7 subfamily A member 17)
- PBOV1 (prostate and breast cancer overexpressed 1)
- PDE11A (phosphodiesterase 11A)
- POP4 (POP4 ribonuclease P/MRP subunit)
- POTEB (POTE ankyrin domain family member B)
- POTEB2 (POTE ankyrin domain family member B2)
- POTEB3 (POTE ankyrin domain family member B3)
- POTED (POTE ankyrin domain family member D)
- POTEF (POTE ankyrin domain family member F)
- POTEG (POTE ankyrin domain family member G)
- POTEH (POTE ankyrin domain family member H)
- POTEI (POTE ankyrin domain family member I)
- POTEJ (POTE ankyrin domain family member J)
- POTEM (POTE ankyrin domain family member M)
- PTTG2 (pituitary tumor-transforming 2)
- RIPPLY3 (ripply transcriptional repressor 3)
- RNF183 (ring finger protein 183)
- RYR2 (ryanodine receptor 2)
- SLC26A5 (solute carrier family 26 member 5)
- SLC30A4 (solute carrier family 30 member 4)
- TAS2R3 (taste 2 receptor member 3)
- TAS2R31 (taste 2 receptor member 31)
- TAS2R39 (taste 2 receptor member 39)
- TAS2R43 (taste 2 receptor member 43)
- TENM1 (teneurin transmembrane protein 1)
- TMC1 (transmembrane channel like 1)
- TMSB10 (thymosin beta 10)
- TNP2 (transition protein 2)
- TNRC6B (trinucleotide repeat containing adaptor 6B)
- TPTE2 (transmembrane phosphoinositide 3-phosphatase and tensin homolog 2)
- TTC6 (tetratricopeptide repeat domain 6)
- TUT7 (terminal uridylyl transferase 7)
- UQCRFS1 (ubiquinol-cytochrome c reductase, Rieske iron-sulfur polypeptide 1)
- UTRN (utrophin)
- WDR93 (WD repeat domain 93)
- ZBTB16 (zinc finger and BTB domain containing 16)
- ZBTB20 (zinc finger and BTB domain containing 20)
- ZNF141 (zinc finger protein 141)
- ZNF462 (zinc finger protein 462)
- ZNF483 (zinc finger protein 483)
- ZNF532 (zinc finger protein 532)
- ZNF589 (zinc finger protein 589)
- ZNF649 (zinc finger protein 649)
- ZNF852 (zinc finger protein 852)
